MYF5 (myogenic factor 5)
Homo sapiens, TransmiR v3, ChIP-seq

Level 1: binding at a predicted promoter (32):
hsa-let-7c, hsa-mir-107, hsa-mir-12136, hsa-mir-125b-2, hsa-mir-1296, hsa-mir-1913, hsa-mir-206, hsa-mir-3143, hsa-mir-3179-1, hsa-mir-378h, hsa-mir-3913-1, hsa-mir-3913-2, hsa-mir-4465, hsa-mir-450a-1, hsa-mir-450a-2, hsa-mir-450b, hsa-mir-4521, hsa-mir-4522, hsa-mir-4530, hsa-mir-4638, hsa-mir-4759, hsa-mir-4999, hsa-mir-5087, hsa-mir-5188, hsa-mir-542,
hsa-mir-5693, hsa-mir-580, hsa-mir-6499, hsa-mir-6779, hsa-mir-6863, hsa-mir-760, hsa-mir-99a

Level 2: binding at a promoter supported by high-throughput data (27):
- hsa-mir-1244-1
- hsa-mir-1245a
- hsa-mir-1248
- hsa-mir-1289-1
- hsa-mir-1291
- hsa-mir-1539
- hsa-mir-199a-2
- hsa-mir-214
- hsa-mir-3064
- hsa-mir-3189
- hsa-mir-3193
- hsa-mir-320a
- hsa-mir-324
- hsa-mir-3606
- hsa-mir-4459
- hsa-mir-4639
- hsa-mir-4651
- hsa-mir-4666a
- hsa-mir-5047
- hsa-mir-581
- hsa-mir-616
- hsa-mir-636
- hsa-mir-6766
- hsa-mir-6837
- hsa-mir-6844
- hsa-mir-7705
- hsa-mir-937
